ZFP91 (ZFP91 zinc finger protein, atypical E3 ubiquitin ligase)
Homo sapiens, ChEA3 tissue library, circulatory

Content: genes co-expressed with the factor in samples of this tissue

Co-expressed genes (300):
SDAD1 CBLL1 TBK1 CWC22 MTREX LIG4 DHX29 YME1L1 EIF3A PRPF40A BAZ1B COPS2 MTDH NOC3L CCDC47 SRP72 PTPN11 TCERG1 CD2AP SLU7 SMC6 MICU2 CUL2 OTUD6B GSPT1
SMC3 NAA50 CPSF2 CAMSAP2 LARP7 MED1 THAP12 WDR44 IPO7 SNX4 RASSF8 CEP170 KIF5B ATP6V1C1 EEA1 TAF2 PRPF18 TM9SF3 GABPA YES1 RECQL TPM4 EFR3A VRK2 MAP4K4
ZC3H15 WBP4 API5 MTPN METAP2 KPNB1 CUL3 PRKAA1 CFAP97 CDC27 CDC5L TPR DIS3 SMC2 ZMYND11 CEP63 SSB CARD6 ARCN1 PLAA PRMT3 EMC2 USP7 CCAR1 KPNA3
RNF111 GCLM LCA5 HAUS6 CLINT1 TOP1 UCHL5 IDE DDX10 KPNA4 CLPX IMPACT NBN CWC27 CHM DDX21 CDV3 ATP11C ZFR FIP1L1 GSK3B SEPTIN10 POLR2B DEK CUL4B
UPF2 WDR75 RAB10 ZMYM4 BTBD1 FBXO30 UFL1 SNX2 UBQLN1 PPP4R3B KTN1 RABEP1 KIF2A RPAP3 ETAA1 HSP90AA1 THOC2 NOL11 LARS1 IWS1 HNRNPK BIVM-ERCC5 SPIRE1 MTMR6 NEMF
RBM27 PDIK1L OBI1 DIMT1 NEDD1 SEC23IP EIF4G2 SMARCAD1 ABCE1 SCYL2 SH3GLB1 KRR1 MAP4K5 ZNF322 ARMC1 TOP2B IQGAP1 IFT74 ACTR2 DPP8 RIMOC1 CEP290 UEVLD CEP120 DENR
OPA1 ACTR3 SUCO MRPL19 OSBPL11 PLCB1 RRM2B DCAF17 AL022397.1 ZC3H13 RBM25 PUM3 ZNF804A CDC73 NOL10 TMX3 ITGB1 AP3B1 PALS1 POT1 HSPA9 MAN1A2 ZNF664 UBE2K GUF1
NLN SSR3 FERRY3 QRSL1 CDC40 TDG RP11-611O2.3 U2SURP EPRS1 VPS41 USO1 LRIF1 BPNT2 NUDT21 FXR1 SRFBP1 NUB1 GPATCH11 ARL8B GIGYF2 SRP54 ATF1 CAST TWF1 UTP23
MPHOSPH10 PTPN12 XRN2 SENP1 GORAB ANKRD26 FRG1BP EIF4G3 ANKRD17 MBD2 CSNK2A1 EXOC5 GBP3 NUCKS1 IBTK ASAP1 ZEB1 ERCC4 SLK BMI1 USP1 BMAL2 MSH3 TOPBP1 ZNF146
PALB2 RAD21 SUCLG2 EXOSC9 KIAA1586 DCLRE1A PI4K2B USP14 TUT7 BLTP3B RBM26 SNW1 WRN SERBP1 AHCTF1 ZNF281 UTP25 TMOD3 PIK3C2A EXOC1 GGPS1 ANKRD13C LMAN1 DNAJC21 FRMD3
MFAP1 SYNCRIP RAD50 WDR35 CLIC4 CSDE1 CCDC82 SPDL1 AQR TRIM22 EBAG9 RNF6 NUP153 DLD SMARCA5 EEF1B2P3 PAK2 SRPK2 RMP64 TPMT BRCC3 NXT2 TAOK3 BBS7 GTF2A1
FBXO45 CANX ZMPSTE24 CUL5 PPP2R5E RALBP1 FMNL2 UBA2 MIA3 RAB9A LACC1 SCRN3 FER1L6 MFN1 CHMP2B IPO8 CCDC112 RB1 PHLDA1 PRPF39 NUCB2 NAA15 ACSL3 TCEA1P2 MBLAC2
